nerve ring (part 2 of 2)
Caenorhabditis elegans, Alliance of Genome Resources curated wild-type expression

the most extensive region of neuropil in the animal, consists of a large toroidal bundle of processes.

Identifier: WBbt:0006749
Parent terms: is a Anatomy; part of head; part of somatic nervous system

Genes expressed here, continued:
- crh-2: (Nematoda Life Stage, in situ reporter) PMID:15338614
- klp-13: (Nematoda Life Stage, in situ reporter) PMID:15338614
- vab-9: (Nematoda Life Stage, in situ reporter) PMID:12819787
- srgp-1: (Nematoda Life Stage, in situ reporter) PMID:21170032
- flp-16: (Nematoda Life Stage, immunohistochemistry) PMID:12657671
- ddx-17: (Nematoda Life Stage, in situ reporter) PMID:15338614
- daf-1: (Nematoda Life Stage, in situ reporter) PMID:10887089
- Y43F8B.2: (larva Ce, in situ reporter) PMID:20226563; (adult Ce, in situ reporter) PMID:20226563
- npp-18: (Nematoda Life Stage, in situ reporter) PMID:15338614
- rer-1: (larva Ce, in situ reporter) PMID:20226563; (adult Ce, in situ reporter) PMID:20226563; 1 more
- sknr-1: (Nematoda Life Stage, in situ reporter) PMID:15338614
- flp-2: (Nematoda Life Stage, immunohistochemistry) PMID:12657671
- cav-2: (Nematoda Life Stage, in situ reporter) PMID:15338614
- let-413: (Nematoda Life Stage, immunohistochemistry) PMID:10878806
- pan-1 (P-granule-associated novel protein 1): (Nematoda Life Stage, in situ reporter) PMID:23682709
- prmt-1: (Nematoda Life Stage, in situ reporter) PMID:21611156; (Nematoda Life Stage, in situ reporter) PMID:15338614
- flp-15: (Nematoda Life Stage, immunohistochemistry) PMID:12657671
- flp-8: (Nematoda Life Stage, immunohistochemistry) PMID:12657671
- F53B1.2: (Nematoda Life Stage, in situ reporter) PMID:15338614
- djr-1.2: (Nematoda Life Stage, in situ reporter) PMID:15338614
- ilys-2: (Nematoda Life Stage, in situ reporter) PMID:27525822
- dyn-1: (Nematoda Life Stage, in situ reporter) PMID:9294229; (Nematoda Life Stage, immunohistochemistry) PMID:9802908
- frpr-3: (Nematoda Life Stage, in situ reporter) PMID:26949257
- hmg-1.2: (Nematoda Life Stage, in situ reporter) PMID:15338614
- kin-19: (Nematoda Life Stage, in situ reporter) PMID:15338614
- rtfo-1: (Nematoda Life Stage, in situ reporter) PMID:21611156; (Nematoda Life Stage, in situ reporter) PMID:15338614
- unc-16: (Nematoda Life Stage, in situ reporter) PMID:11738026
- smk-1: (Nematoda Life Stage, in situ reporter) PMID:15338614
- flp-5: (Nematoda Life Stage, immunohistochemistry) PMID:12657671
- F42A10.5: (larva Ce, in situ reporter) PMID:20226563; (adult Ce, in situ reporter) PMID:20226563
- tax-4: (Nematoda Life Stage, in situ reporter) PMID:15338614
- phm-2: (Nematoda Life Stage, in situ reporter) PMID:30965033
- tmie-1: (adult Ce, in situ reporter) PMID:20226563; (larva Ce, in situ reporter) PMID:20226563
- ccdc-47: (Nematoda Life Stage, in situ reporter) PMID:15338614
- ipla-6: (Nematoda Life Stage, in situ reporter) PMID:15338614
- rskd-1 (PX domain-containing protein): (Nematoda Life Stage, in situ reporter) PMID:11997343
- cdc-42: (Nematoda Life Stage, in situ reporter) PMID:24632947
- drp-1: (Nematoda Life Stage, in situ reporter) PMID:10619028
- pde-2 (putative 3',5'-cyclic phosphodiesterase pde-2): (Nematoda Life Stage, in situ reporter) PMID:15338614
- cest-31 (Carboxylic ester hydrolase): (Nematoda Life Stage, in situ reporter) PMID:15338614
- mpz-1: (Nematoda Life Stage, in situ reporter) PMID:16890216
- tag-196: (Nematoda Life Stage, in situ reporter) PMID:15338614
- tyms-1: (L4 larva Ce, immunohistochemistry) PMID:22348950; (L3 larva Ce, immunohistochemistry) PMID:22348950; 1 more
- rpl-34: (Nematoda Life Stage, in situ reporter) PMID:15338614
- shc-1: (Nematoda Life Stage, in situ reporter) PMID:15338614
- bltp-2: (Nematoda Life Stage, in situ reporter) PMID:15338614
- syd-1: (Nematoda Life Stage, immunohistochemistry) PMID:12379863
- apb-1: (Nematoda Life Stage, in situ reporter) PMID:15338614
- cls-1: (Nematoda Life Stage, in situ reporter) PMID:15338614
- tyra-3: (Nematoda Life Stage, in situ reporter) PMID:15338614
- flp-17: (Nematoda Life Stage, immunohistochemistry) PMID:12657671
- ampd-1: (Nematoda Life Stage, in situ reporter) PMID:15338614
- vab-7: (Nematoda Life Stage, in situ reporter) PMID:17244357
- bug-1: (Nematoda Life Stage, in situ reporter) PMID:15338614
- eif-1 (SUI1 domain-containing protein): (Nematoda Life Stage, in situ reporter) PMID:15338614
- nnt-1: (Nematoda Life Stage, in situ reporter) PMID:15338614
- lhpp-1: (Nematoda Life Stage, in situ reporter) PMID:15338614
- rpt-5: (Nematoda Life Stage, in situ reporter) PMID:15338614
- pamn-1: (Nematoda Life Stage, in situ reporter) PMID:15338614
- ipgm-1 (2,3-bisphosphoglycerate-independent phosphoglycerate mutase): (Nematoda Life Stage, in situ reporter) PMID:15234973
- flp-18: (Nematoda Life Stage, immunohistochemistry) PMID:12657671
- ptrn-1 (Patronin (microtubule-binding protein) homolog): (Nematoda Life Stage, in situ reporter) PMID:24569480
- lurp-1 (UPAR/Ly6 domain-containing protein): (Nematoda Life Stage, in situ reporter) PMID:15338614
- rsp-1: (Nematoda Life Stage, in situ reporter) PMID:15338614
- mom-5: (Nematoda Life Stage, expression assay) PMID:29348144; (Nematoda Life Stage, in situ reporter) PMID:17076889
- git-1: (Nematoda Life Stage, in situ reporter) PMID:15338614
- xnp-1: (Nematoda Life Stage, in situ reporter) PMID:15338614
- Y53C12B.1: (Nematoda Life Stage, in situ reporter) PMID:15338614
- nduf-7: (Nematoda Life Stage, in situ reporter) PMID:26038366; (Nematoda Life Stage, in situ reporter) PMID:15338614
- lev-9: (Nematoda Life Stage, in situ reporter) PMID:19794415
- aagr-3: (Nematoda Life Stage, in situ reporter) PMID:15338614
- unc-32: (Nematoda Life Stage, in situ reporter) PMID:11441002
- dog-1: (Nematoda Life Stage, in situ reporter) PMID:15338614
- gsp-2: (Nematoda Life Stage, in situ reporter) PMID:15338614
- tpp-2: (Nematoda Life Stage, in situ reporter) PMID:17932511
- plx-1: (Nematoda Life Stage, in situ reporter) PMID:11959816
- slo-1: (Nematoda Life Stage, in situ reporter) PMID:22131396; (Nematoda Life Stage, in situ reporter) PMID:11738032; 1 more
- cct-1 (T-complex protein 1 subunit alpha): (Nematoda Life Stage, in situ reporter) PMID:9434769
- ceh-23: (Nematoda Life Stage, in situ reporter) PMID:17244357
- cri-2: (Nematoda Life Stage, in situ reporter) PMID:30992386
- dlat-1 (Dihydrolipoyllysine-residue acetyltransferase component of pyruvate dehydrogenase complex, mitochondrial): (Nematoda Life Stage, in situ reporter) PMID:15338614
- klp-20: (Nematoda Life Stage, in situ reporter) PMID:15338614; (L1 larva Ce, expression assay) PMID:36893881
- glp-1: (Nematoda Life Stage, in situ reporter) PMID:23305862
- rga-6: (Nematoda Life Stage, in situ reporter) PMID:15338614
- vem-1: (Nematoda Life Stage, in situ reporter) PMID:15483120
- ins-3: (Nematoda Life Stage, in situ reporter) PMID:11274053
- lin-7: (Nematoda Life Stage, expression assay) PMID:33526581
- asna-1: (Nematoda Life Stage, in situ reporter) PMID:15338614
- dao-5: (Nematoda Life Stage, in situ reporter) PMID:24722283; (Nematoda Life Stage, in situ reporter) PMID:15338614
- cul-5: (Nematoda Life Stage, in situ reporter) PMID:15338614
- aex-2: (Nematoda Life Stage, in situ reporter) PMID:18852466
- cul-2: (Nematoda Life Stage, RNA in situ) PMID:10587644
- aat-1: (Nematoda Life Stage, in situ reporter) PMID:15338614
- glb-33: (Nematoda Life Stage, in situ reporter) PMID:25666609
- nape-2 (N-acyl-phosphatidylethanolamine-hydrolyzing phospholipase D 2): (Nematoda Life Stage, in situ reporter) PMID:25423491
- ins-18: (Nematoda Life Stage, in situ reporter) PMID:11274053
- F53C11.5: (Nematoda Life Stage, in situ reporter) PMID:15338614
- odr-2: (Nematoda Life Stage, in situ reporter) PMID:11139503
- F47D12.6: (Nematoda Life Stage, in situ reporter) PMID:25611510
- hsp-90: (Nematoda Life Stage, in situ reporter) PMID:19401205; (Nematoda Life Stage, in situ reporter) PMID:23746847
- peli-1: (Nematoda Life Stage, in situ reporter) PMID:15338614
- pptr-1: (Nematoda Life Stage, in situ reporter) PMID:19249087; (Nematoda Life Stage, in situ reporter) PMID:15338614
- glc-4: (Nematoda Life Stage, in situ reporter) PMID:15338614
- hinf-1: (Nematoda Life Stage, in situ reporter) PMID:15338614
- ser-5: (Nematoda Life Stage, in situ reporter) PMID:15338614
- exoc-7: (Nematoda Life Stage, in situ reporter) PMID:22389680
- pld-1: (Nematoda Life Stage, in situ reporter) PMID:15338614
- apm-3: (Nematoda Life Stage, in situ reporter) PMID:15338614
- ceh-5: (Nematoda Life Stage, in situ reporter) PMID:15338614
- appg-1: (Nematoda Life Stage, in situ reporter) PMID:15338614
- unc-10: (Nematoda Life Stage, immunohistochemistry) PMID:11559854
- dhhc-4: (Nematoda Life Stage, in situ reporter) PMID:15338614
- unc-49: (Nematoda Life Stage, in situ reporter) PMID:12684444
- dhs-9: (Nematoda Life Stage, in situ reporter) PMID:15338614
- C16C10.4: (Nematoda Life Stage, in situ reporter) PMID:15338614
- ins-22: (Nematoda Life Stage, in situ reporter) PMID:11274053
- nob-1: (Nematoda Life Stage, in situ reporter) PMID:15338614
- glr-2: (Nematoda Life Stage, in situ reporter) PMID:15840655
- ctnb-1: (Nematoda Life Stage, in situ reporter) PMID:17244357
- mgl-3: (Nematoda Life Stage, in situ reporter) PMID:25869139
- clh-2: (Nematoda Life Stage, in situ reporter) PMID:11078724; (Nematoda Life Stage, in situ reporter) PMID:10567397
- pkd-2: (Nematoda Life Stage, in situ reporter) PMID:10517638; (Nematoda Life Stage, in situ reporter) PMID:18261976
- sre-6: (Nematoda Life Stage, in situ reporter) PMID:15338614
- F08G12.1: (Nematoda Life Stage, in situ reporter) PMID:15338614
- lin-24: (Nematoda Life Stage, in situ reporter) PMID:15338614
- unc-60: (Nematoda Life Stage, immunohistochemistry) PMID:12679387
- mecr-1 (Enoyl-): (Nematoda Life Stage, in situ reporter) PMID:15338614
- casy-1: (Nematoda Life Stage, in situ reporter) PMID:15338614; (Nematoda Life Stage, in situ reporter) PMID:19287492
- tep-1: (Nematoda Life Stage, in situ reporter) PMID:15338614
- snr-5: (Nematoda Life Stage, in situ reporter) PMID:15338614
- prel-1: (Nematoda Life Stage, in situ reporter) PMID:15338614
- unc-40: (L1 larva Ce, RNA in situ) PMID:31488562
- lgc-55: (Nematoda Life Stage, in situ reporter) PMID:26348462
- set-2: (adult Ce, in situ reporter) PMID:32675280
- nssp-7: (Nematoda Life Stage, in situ reporter) PMID:15338614
- haly-1: (Nematoda Life Stage, in situ reporter) PMID:15338614
- tsct-1: (Nematoda Life Stage, in situ reporter) PMID:17244357
- pxd-1: (Nematoda Life Stage, in situ reporter) PMID:15338614
- soc-2: (Nematoda Life Stage, in situ reporter) PMID:15338614
- dcap-1: (Nematoda Life Stage, in situ reporter) PMID:15338614
- swsn-7: (Nematoda Life Stage, in situ reporter) PMID:15338614
- unc-13 (Phorbol ester/diacylglycerol-binding protein unc-13;Protein kinase C): (Nematoda Life Stage, in situ reporter) PMID:15338614
- rab-6.2: (Nematoda Life Stage, in situ reporter) PMID:15338614
- ZK829.7: (Nematoda Life Stage, in situ reporter) PMID:15338614
- srsx-30: (Nematoda Life Stage, in situ reporter) PMID:15338614
- usp-39: (Nematoda Life Stage, in situ reporter) PMID:15338614
- gst-5 (glutathione transferase;putative glutathione S-transferase 5): (Nematoda Life Stage, in situ reporter) PMID:20929438
- egl-6: (Nematoda Life Stage, in situ reporter) PMID:16480708
- tbc-8: (Nematoda Life Stage, in situ reporter) PMID:15338614
- egl-3: (Nematoda Life Stage, immunohistochemistry) PMID:12657671; (Nematoda Life Stage, in situ reporter) PMID:15338614
- nte-1: (Nematoda Life Stage, in situ reporter) PMID:15338614
- rbf-1: (Nematoda Life Stage, immunohistochemistry) PMID:11717359
- tph-1: (Nematoda Life Stage, in situ reporter) PMID:18400083
- sec-6: (Nematoda Life Stage, in situ reporter) PMID:22389680
- hex-1: (Nematoda Life Stage, in situ reporter) PMID:15338614
- unc-115: (Nematoda Life Stage, in situ reporter) PMID:11182085
- ceh-74: (Nematoda Life Stage, in situ reporter) PMID:15338614; (Nematoda Life Stage, in situ reporter) PMID:17244357
- atg-18: (Nematoda Life Stage, in situ reporter) PMID:15338614
- tth-1: (comma embryo Ce, immunohistochemistry) PMID:15269284
- lron-5: (Nematoda Life Stage, in situ reporter) PMID:11997343
- vps-52: (Nematoda Life Stage, in situ reporter) PMID:15338614
- ztf-7: (L4 larva Ce, in situ reporter) PMID:22901814
- rpl-17: (Nematoda Life Stage, in situ reporter) PMID:15338614
- phac-1: (Nematoda Life Stage, in situ reporter) PMID:15338614
- Y54F10AL.1: (Nematoda Life Stage, in situ reporter) PMID:15338614
- pam-1: (Nematoda Life Stage, in situ reporter) PMID:12930831
- erfa-3: (Nematoda Life Stage, in situ reporter) PMID:15338614
- srz-42: (Nematoda Life Stage, in situ reporter) PMID:15338614
- unc-42: (Nematoda Life Stage, in situ reporter) PMID:17244357
- stdh-1 (Putative steroid dehydrogenase 1): (Nematoda Life Stage, in situ reporter) PMID:15338614
- lgc-41: (Nematoda Life Stage, expression assay) PMID:36413500
- ceh-14: (Nematoda Life Stage, in situ reporter) PMID:17244357
- oma-1: (Nematoda Life Stage, in situ reporter) PMID:17244357
- pptr-2: (Nematoda Life Stage, in situ reporter) PMID:15338614
- vps-32.2: (Nematoda Life Stage, in situ reporter) PMID:15338614
- hda-2: (adult Ce, in situ reporter) PMID:34843089
- Y73F8A.5 (uncharacterized protein): (Nematoda Life Stage, in situ reporter) PMID:15338614
- unc-53: (Nematoda Life Stage, in situ reporter) PMID:12091307
- ZK1067.4: (Nematoda Life Stage, in situ reporter) PMID:15338614
- W01A11.1: (Nematoda Life Stage, in situ reporter) PMID:15338614
- rsbp-1: (Nematoda Life Stage, in situ reporter) PMID:19923320; (Nematoda Life Stage, in situ reporter) PMID:21611156
- gpa-12: (Nematoda Life Stage, in situ reporter) PMID:14657363
- flp-19: (Nematoda Life Stage, immunohistochemistry) PMID:12657671
- vab-1: (Nematoda Life Stage, immunohistochemistry) PMID:19853560
- dgk-1: (Nematoda Life Stage, in situ reporter) PMID:15338614
- ppm-1.A (Protein phosphatase ppm-1.A): (Nematoda Life Stage, in situ reporter) PMID:15338614; (Nematoda Life Stage, in situ reporter) PMID:21968191
- tmem-184: (Nematoda Life Stage, in situ reporter) PMID:11997343
- R11.3: (Nematoda Life Stage, in situ reporter) PMID:15338614
- rpl-11.2: (Nematoda Life Stage, in situ reporter) PMID:15338614
- flp-10: (Nematoda Life Stage, immunohistochemistry) PMID:12657671
- unc-26 (Synaptojanin): (Nematoda Life Stage, in situ reporter) PMID:15338614
- erp-44.1: (Nematoda Life Stage, in situ reporter) PMID:15338614
- flp-9: (Nematoda Life Stage, immunohistochemistry) PMID:12657671
- unc-29: (Nematoda Life Stage, immunohistochemistry) PMID:15457263
- sams-3: (Nematoda Life Stage, in situ reporter) PMID:15338614
- kpc-1: (Nematoda Life Stage, in situ reporter) PMID:24671950
- C05G5.1: (Nematoda Life Stage, in situ reporter) PMID:21611156; (Nematoda Life Stage, in situ reporter) PMID:17244357
- T10B11.6: (Nematoda Life Stage, in situ reporter) PMID:21611156; (Nematoda Life Stage, in situ reporter) PMID:15338614
- zag-1: (Nematoda Life Stage, in situ reporter) PMID:17244357; (Nematoda Life Stage, in situ reporter) PMID:15338614
- mthf-1: (Nematoda Life Stage, in situ reporter) PMID:15338614
- soap-1 (HEAT repeat-containing protein 5B): (Nematoda Life Stage, in situ reporter) PMID:15338614
- daf-14: (Nematoda Life Stage, in situ reporter) PMID:10625546
- unc-71: (Nematoda Life Stage, in situ reporter) PMID:12783787
- cca-1: (Nematoda Life Stage, in situ reporter) PMID:15338614
- vig-1: (Nematoda Life Stage, in situ reporter) PMID:15338614
- paqr-2: (Nematoda Life Stage, in situ reporter) PMID:15338614
- unc-11 (Phosphatidylinositol-binding clathrin assembly protein unc-11): (Nematoda Life Stage, immunohistochemistry) PMID:10397769; (Nematoda Life Stage, in situ reporter) PMID:10397769
- snf-11: (Nematoda Life Stage, in situ reporter) PMID:15338614
- cash-1: (Nematoda Life Stage, in situ reporter) PMID:15338614
- dyf-7: (Nematoda Life Stage, in situ reporter) PMID:15338614
- nas-39: (Nematoda Life Stage, in situ reporter) PMID:15338614
- ebax-1: (Nematoda Life Stage, in situ reporter) PMID:24012004
- nstp-2 (UDP-xylose and UDP-N-acetylglucosamine transporter): (Nematoda Life Stage, in situ reporter) PMID:15338614
- cle-1: (Nematoda Life Stage, in situ reporter) PMID:11257122; (Nematoda Life Stage, immunohistochemistry) PMID:11257122
- mstr-1: (Nematoda Life Stage, in situ reporter) PMID:15338614
- atgl-1: (Nematoda Life Stage, in situ reporter) PMID:33034119
- npr-4: (Nematoda Life Stage, in situ reporter) PMID:26949257
- ins-1: (Nematoda Life Stage, in situ reporter) PMID:11274053
- sam-4: (Nematoda Life Stage, in situ reporter) PMID:25329901
- pes-7 (Calponin-homology (CH) domain-containing protein): (Nematoda Life Stage, in situ reporter) PMID:15338614
- lin-10: (Nematoda Life Stage, in situ reporter) PMID:15338614; (Nematoda Life Stage, immunohistochemistry) PMID:10359617; 1 more
- atg-2: (Nematoda Life Stage, in situ reporter) PMID:15338614
- nas-11: (Nematoda Life Stage, in situ reporter) PMID:15338614
- Y5F2A.4: (Nematoda Life Stage, in situ reporter) PMID:17244357
- ldh-1: (Nematoda Life Stage, in situ reporter) PMID:15338614
- bec-1: (Nematoda Life Stage, in situ reporter) PMID:17327275
- uaf-2: (Nematoda Life Stage, in situ reporter) PMID:15338614
- rpl-12: (Nematoda Life Stage, in situ reporter) PMID:15338614
- egl-2: (Nematoda Life Stage, in situ reporter) PMID:15338614
- ceh-48: (Nematoda Life Stage, in situ reporter) PMID:15338614
- ceh-58: (Nematoda Life Stage, in situ reporter) PMID:17244357
- ser-3: (Nematoda Life Stage, in situ reporter) PMID:15338614
- flp-11: (Nematoda Life Stage, immunohistochemistry) PMID:12657671
- rac-2 (Ras-related protein rac-2): (Nematoda Life Stage, in situ reporter) PMID:12506000
- madd-4: (Nematoda Life Stage, in situ reporter) PMID:15338614; (Nematoda Life Stage, in situ reporter) PMID:24896188
- ser-1: (Nematoda Life Stage, in situ reporter) PMID:16291940; (Nematoda Life Stage, in situ reporter) PMID:14568548
- sahd-1: (Nematoda Life Stage, in situ reporter) PMID:15338614
- abts-1: (Nematoda Life Stage, in situ reporter) PMID:15338614
- unc-38: (Nematoda Life Stage, in situ reporter) PMID:16466809
- flp-14: (Nematoda Life Stage, immunohistochemistry) PMID:12657671
- mgl-2: (Nematoda Life Stage, in situ reporter) PMID:25869139
- ceh-43: (Nematoda Life Stage, in situ reporter) PMID:17244357
- fat-4: (Nematoda Life Stage, in situ reporter) PMID:24388754
- feh-1: (Nematoda Life Stage, in situ reporter) PMID:11896189; (Nematoda Life Stage, immunohistochemistry) PMID:11896189
- epn-1: (Nematoda Life Stage, in situ reporter) PMID:15338614; (Nematoda Life Stage, in situ reporter) PMID:23861060
- R53.5: (Nematoda Life Stage, in situ reporter) PMID:15338614
- mai-2: (Nematoda Life Stage, in situ reporter) PMID:15338614
- unc-44: (Nematoda Life Stage, immunohistochemistry) PMID:27015090; (Nematoda Life Stage, in situ reporter) PMID:15338614
- pie-1: (Nematoda Life Stage, in situ reporter) PMID:17244357
- ndua-5: (Nematoda Life Stage, in situ reporter) PMID:15338614
- arrd-6: (Nematoda Life Stage, in situ reporter) PMID:11997343
- unc-33: (Nematoda Life Stage, in situ reporter) PMID:27015090; (Nematoda Life Stage, immunohistochemistry) PMID:16236031
- C32F10.8: (Nematoda Life Stage, in situ reporter) PMID:15338614
- kgb-1: (adult Ce, in situ reporter) PMID:25500773
- T04B8.5 (Solute carrier family 12 member 9): (Nematoda Life Stage, in situ reporter) PMID:15338614
- rpl-32: (Nematoda Life Stage, in situ reporter) PMID:15338614
- rpia-1: (Nematoda Life Stage, in situ reporter) PMID:7581455
- bbs-8: (Nematoda Life Stage, in situ reporter) PMID:15338614
- apm-1: (Nematoda Life Stage, in situ reporter) PMID:10930467
- myrf-1: (Nematoda Life Stage, in situ reporter) PMID:15338614
- mfsd-6: (Nematoda Life Stage, in situ reporter) PMID:15338614; (Nematoda Life Stage, in situ reporter) PMID:26079877
- hsp-16.2: (Nematoda Life Stage, in situ reporter) PMID:14525938
- arf-1 (ADP-ribosylation factor 1-like 2): (Nematoda Life Stage, in situ reporter) PMID:15338614
- dis-3: (Nematoda Life Stage, in situ reporter) PMID:15338614
- emb-9: (Nematoda Life Stage, in situ reporter) PMID:26926673
- hlh-3: (Nematoda Life Stage, in situ reporter) PMID:18586090
- mir-86: (all stages Ce, in situ reporter) PMID:20226079
- lnkn-1: (Nematoda Life Stage, in situ reporter) PMID:15338614; (Nematoda Life Stage, in situ reporter) PMID:21611156
- daf-18 (Phosphatidylinositol 3,4,5-trisphosphate 3-phosphatase and dual-specificity protein phosphatase daf-18): (Nematoda Life Stage, immunohistochemistry) PMID:19853560
- lin-14: (Nematoda Life Stage, immunohistochemistry) PMID:2922060; (Nematoda Life Stage, immunohistochemistry) PMID:1916265
- W09C5.1: (Nematoda Life Stage, in situ reporter) PMID:15338614; (Nematoda Life Stage, in situ reporter) PMID:21611156
- pabp-2: (Nematoda Life Stage, in situ reporter) PMID:15338614
- kal-1: (Nematoda Life Stage, in situ reporter) PMID:11983919
- rfp-1: (Nematoda Life Stage, immunohistochemistry) PMID:14732404
- ceh-2: (Nematoda Life Stage, in situ reporter) PMID:17244357
- mec-6: (Nematoda Life Stage, in situ reporter) PMID:12478294
- rab-10: (Nematoda Life Stage, in situ reporter) PMID:16394106
- fmi-1: (all stages Ce, in situ reporter) PMID:32631831; (1.5-fold embryo Ce, in situ reporter) PMID:28846083; 2 more
- fath-1: (Nematoda Life Stage, in situ reporter) PMID:15338614
- isp-1: (Nematoda Life Stage, in situ reporter) PMID:15338614
- mod-5: (Nematoda Life Stage, immunohistochemistry) PMID:21677178
- rab-1 (RAB family): (Nematoda Life Stage, in situ reporter) PMID:15338614
- twk-46: (Nematoda Life Stage, in situ reporter) PMID:15338614
- rskn-2: (Nematoda Life Stage, in situ reporter) PMID:15338614
- rab-30: (Nematoda Life Stage, in situ reporter) PMID:15338614
- unc-61: (Nematoda Life Stage, immunohistochemistry) PMID:12941631; (Nematoda Life Stage, in situ reporter) PMID:12941631
- amt-3: (Nematoda Life Stage, in situ reporter) PMID:15338614
- pkc-2: (Nematoda Life Stage, northern) PMID:9045693
- ife-2: (Nematoda Life Stage, in situ reporter) PMID:20530576
- ape-1 (Apoptotic enhancer 1 protein): (adult Ce, in situ reporter) PMID:20226563; (larva Ce, in situ reporter) PMID:20226563
- pdfr-1: (Nematoda Life Stage, in situ reporter) PMID:15338614
- dsh-1: (Nematoda Life Stage, expression assay) PMID:29348144
- srab-4: (Nematoda Life Stage, in situ reporter) PMID:15338614
- unc-41: (Nematoda Life Stage, in situ reporter) PMID:15338614; (Nematoda Life Stage, immunohistochemistry) PMID:22808098
- let-23: (Nematoda Life Stage, expression assay) PMID:33526581
- flp-12: (Nematoda Life Stage, immunohistochemistry) PMID:12657671
- tbc-16: (Nematoda Life Stage, in situ reporter) PMID:15338614
- ari-1.1 (E3 ubiquitin-protein ligase ari-1.1): (Nematoda Life Stage, in situ reporter) PMID:15338614
- ins-8: (Nematoda Life Stage, in situ reporter) PMID:11274053
- rpm-1: (Nematoda Life Stage, expression assay) PMID:36200388; (Nematoda Life Stage, in situ reporter) PMID:15338614; 2 more
- cnx-1: (Nematoda Life Stage, in situ reporter) PMID:15338614; (Nematoda Life Stage, in situ reporter) PMID:18458060
- pnk-4: (Nematoda Life Stage, in situ reporter) PMID:15338614
- eat-17: (Nematoda Life Stage, in situ reporter) PMID:15338614
- let-92: (Nematoda Life Stage, in situ reporter) PMID:15338614
- acr-5: (Nematoda Life Stage, in situ reporter) PMID:14688212
- ZC13.1: (Nematoda Life Stage, in situ reporter) PMID:15338614
- nhr-17: (Nematoda Life Stage, in situ reporter) PMID:15338614
- flp-3: (Nematoda Life Stage, in situ reporter) PMID:34741504; (Nematoda Life Stage, immunohistochemistry) PMID:12657671
- stn-1: (Nematoda Life Stage, in situ reporter) PMID:15338614
- add-1: (Nematoda Life Stage, in situ reporter) PMID:15338614
- spk-1: (Nematoda Life Stage, in situ reporter) PMID:15338614
- ida-1: (Nematoda Life Stage, immunohistochemistry) PMID:15180830; (Nematoda Life Stage, in situ reporter) PMID:11086294; 1 more
- pcca-1: (Nematoda Life Stage, in situ reporter) PMID:15338614
- kel-3: (Nematoda Life Stage, in situ reporter) PMID:15338614
- atg-13: (Nematoda Life Stage, in situ reporter) PMID:19377305
- ins-23: (Nematoda Life Stage, in situ reporter) PMID:11274053
- klc-2: (Nematoda Life Stage, in situ reporter) PMID:15338614
- rgs-1: (Nematoda Life Stage, in situ reporter) PMID:15338614
- lin-40 (DIOX_N domain-containing protein;ELM2 domain-containing protein): (Nematoda Life Stage, in situ reporter) PMID:15338614
- kap-1: (Nematoda Life Stage, in situ reporter) PMID:15338614
- rpy-1: (Nematoda Life Stage, in situ reporter) PMID:15338614
- unc-76: (Nematoda Life Stage, immunohistochemistry) PMID:9096408
- pifk-1B: (Nematoda Life Stage, in situ reporter) PMID:15338614
- ldp-1: (Nematoda Life Stage, in situ reporter) PMID:15338614
- nefr-1: (Nematoda Life Stage, in situ reporter) PMID:31622527
- pgp-2: (Nematoda Life Stage, in situ reporter) PMID:15338614
- klp-4: (Nematoda Life Stage, expression assay) PMID:29348144; (Nematoda Life Stage, in situ reporter) PMID:15338614; 1 more
- adah-1: (Nematoda Life Stage, in situ reporter) PMID:15338614
- sprp-4: (Nematoda Life Stage, in situ reporter) PMID:17244357
- flp-1: (Nematoda Life Stage, immunohistochemistry) PMID:12657671
- Y54G11A.7: (Nematoda Life Stage, in situ reporter) PMID:15338614
- che-3: (Nematoda Life Stage, in situ reporter) PMID:10790327
- vps-37 (VPS37 C-terminal domain-containing protein): (Nematoda Life Stage, in situ reporter) PMID:15338614
- mec-8: (Nematoda Life Stage, in situ reporter) PMID:15338614
- npp-19: (Nematoda Life Stage, in situ reporter) PMID:15338614
- gid-1: (Nematoda Life Stage, in situ reporter) PMID:15338614
- sir-2.2: (Nematoda Life Stage, in situ reporter) PMID:15338614
- ceh-27: (Nematoda Life Stage, in situ reporter) PMID:17244357
- nlg-1: (Nematoda Life Stage, in situ reporter) PMID:15338614
